microRNA set: NONHSAG017420
Species: Homo sapiens
Database: miEAA, NPInter mature

microRNAs (3):
hsa-miR-3184-3p, hsa-miR-423-5p, hsa-miR-129-5p
